dmd-4 (Doublesex- and mab-3-related transcription factor dmd-4)
Caenorhabditis elegans, TFLink, small- and large-scale evidence

Targets (103):
agt-2, algn-13, apb-1, atad-3, cap-2, cct-8, cdc-48.1, cept-2, cox-5A, cpsf-1, cpt-2, cyc-2.1, dad-1, dbt-1, ddp-1, dnj-28, dnj-29, dnsn-1, duo-3, ears-2, eel-1, eif-3.B, eif-3.C, ekl-4, emb-1,
fbxb-58, fld-1, fust-1, gcy-33, gmps-1, gpap-1, hach-1, haf-3, his-1, hsp-60, hsp-90, idhg-1, ifet-1, iff-2, immt-1, ins-39, ints-4, lin-53, lin-54, mdt-19, mdt-8, mlcd-1, mog-4, mrps-28, mtcu-2,
nhl-2, nmad-1, npp-6, nra-2, nrde-2, ntl-11, pcn-1, pigm-1, plrg-1, ppgn-1, prp-19, rbm-25, rnf-121, rpb-11, rpl-12, rpl-15, rpl-18A, rpl-3, rpl-35, rps-12, rps-20, rps-3A, rsl-24D1, rsr-1, serp-1.1,
sip-1, ska-3, sly-1, smr-1, sor-3, spd-2, spd-5, sre-1, sre-23, sri-33, sri-5, srsx-18, srt-62, supr-1, swsn-3, tag-340, tasp-1, tba-2, tftc-1, thoc-3, tomm-20, tre-1, ttc-7, ttll-4, twk-5,
vps-4, wrt-3, wve-1
